Norovirus GI p48
Homo sapiens, Enrichr library Virus-Host PPI P-HIPSTer 2020

Set type: human proteins that interact, or are predicted to interact, with a virus or viral protein
Resource: http://phipster.org/

Genes (27):
- SRC (SRC proto-oncogene, non-receptor tyrosine kinase)
- STAT1 (signal transducer and activator of transcription 1)
- YWHAH (tyrosine 3-monooxygenase/tryptophan 5-monooxygenase activation protein eta)
- YWHAG (tyrosine 3-monooxygenase/tryptophan 5-monooxygenase activation protein gamma)
- YWHAZ (tyrosine 3-monooxygenase/tryptophan 5-monooxygenase activation protein zeta)
- NPM1 (nucleophosmin 1)
- YWHAE (tyrosine 3-monooxygenase/tryptophan 5-monooxygenase activation protein epsilon)
- SFN (stratifin)
- CSNK2A1 (casein kinase 2 alpha 1)
- GSK3B (glycogen synthase kinase 3 beta)
- MSN (moesin)
- ATM (ATM serine/threonine kinase)
- BRCA1 (BRCA1 DNA repair associated)
- SUMO2 (small ubiquitin like modifier 2)
- VCAM1 (vascular cell adhesion molecule 1)
- EP300 (EP300 lysine acetyltransferase)
- FN1 (fibronectin 1)
- CDK2 (cyclin dependent kinase 2)
- GRB2 (growth factor receptor bound protein 2)
- STAT3 (signal transducer and activator of transcription 3)
- ARHGEF4 (Rho guanine nucleotide exchange factor 4)
- CD8A (CD8 subunit alpha)
- YWHAQ (tyrosine 3-monooxygenase/tryptophan 5-monooxygenase activation protein theta)
- TARS1 (threonyl-tRNA synthetase 1)
- YWHAB (tyrosine 3-monooxygenase/tryptophan 5-monooxygenase activation protein beta)
- ELAVL1 (ELAV like RNA binding protein 1)
- BAG3 (BAG cochaperone 3)
